Organism: Homo sapiens
Source: Harmonizome dataset HuGE Navigator Gene-Phenotype Associations
Set type: phenotype
Association: gene-phenotype associations by automated GWAS curation
Measurement: genetic association by text-mining

Genes (12):
AR CRH CRHBP CRHR1 CYP2D6 HTR2A MC2R NR3C1 POMC SERPINA6 SLC6A4 TPH2

Gene list: Psychophysiologic Disorders
